# thiamphenicol

Organism: Homo sapiens
Source: DSigDB
Evidence: PubChem bioassay activity

Targets (2):
- DRD3 (dopamine receptor D3)
- TDP1 (tyrosyl-DNA phosphodiesterase 1): Potency 2.2695 uM; Potency 2.5464 uM; Potency 3.6626 uM; Potency 5.8048 uM
